Organism: Mus musculus
Source: UniBind robust binding sites (part 3 of 6)
Method: ChIP-seq peaks with a well-placed motif match, within 1000 bases of a transcription start site; from most of the collection's experiments

Genes with a site, most supported first, continued:
Dcaf8, Igsf8, Fh1, Hnrnpu, Psen2, Gm31728, H3f3a, H3f3aos, Wdr26, Lbr, ENSMUSG00000102234, Capn2, Gm37542, Mia3, Iars2, Gm37785, 9630028B13Rik, Lyplal1, Cenpf, Smyd2, Prox1, Prox1os, Rps6kc1, ENSMUSG00000097845, Flvcr1,
Rcor3, Hhat, A730013G03Rik, G0s2, A330023F24Rik, Gm16897, Zbtb2, Rmnd1, Dcph1, Fbxo5, Rgs17, Cnksr3, Pcmt1, Katna1, Ginm1, Ppil4, Tab2, Samd5, Stxbp5, Grm1, Shprh, Epm2a, Plagl1, Ltv1, Phactr2,
Fuca2, Aig1, Gm37299, Arfgef3, Gm32926, Hbs1l, Slc2a12, Stx7, Echdc1, ENSMUSG00000110830, Trmt11, Ncoa7, Hey2, Rwdd1, Calhm5, Hs3st5, Hdac2, Marcks, Mfsd4b3-ps, Mettl24, Wasf1, Smpd2, Ppil6, Cd164, Cep57l1,
Sesn1, Armc2, 1700016J18Rik, Foxo3, Nr2e1, Sec63, Bend3, Mtres1, Qrsl1, Rtn4ip1, Atg5, Prep, Ascc3, Gopc, Gm47580, Man1a, Gm16998, Tbc1d32, Hsf2, 4930467K11Rik, Gcc2, Lims1, Micu1, Spock2, Psap,
Unc5b, Sgpl1, Lrrc20, Ppa1, Fam241b, Tspan15, Ddx21, Gm47257, Herc4, ENSMUSG00000045391, Nrbf2, Tfam, Cisd1, Specc1l, Gstt2, Derl3, Zfp280b, Prmt2, Dip2a, Pcnt, Lss, Slc19a1, Cfap410, Agpat3, Gm47992,
Cstb, Pdxk, ENSMUSG00000112623, Hacl2, Tektl1, 2610008E11Rik, Shc2, Gm47163, Cdc34, Hcn2, Polrmt, Palm, Med16, ENSMUSG00000095023, Polr2e, Gpx4, Midn, Cirbp, Fam174c, Gamt, Rps15, Apc2, 2310011J03Rik, Mbd3, Uqcr11,
Rexo1, Klf16, Adat3, Scamp4, Mknk2, Sppl2b, Lsm7, Timm13, Lmnb2, Gng7, Sgta, Thop1, Map2k2, Zbtb7a, Pias4, Eef2, Zfr2, Hmg20b, Gna11, BC025920, Zfp938, Tdg, Hcfc2, Gm38560, Nopchap1,
Nuak1, Gm47962, Polr3b, ENSMUSG00000097309, Rfx4, Fhl4, Tmem263, Pwp1, Fbxo7, ENSMUSG00000097692, Timp3, 1810014B01Rik, Gnptab, Arl1, Gm4925, Gas2l3, Slc25a3, Cdk17, Tmcc3, Cep83, Cep83os, 5730420D15Rik, Nudt4, Gm47719, Gm47718,
Atp2b1, Bbs10, Phlda1, Tmem19, Zfc3h1, Yeats4, Gm48772, Mdm2, Nup107, Dyrk2, Cand1, Gns, Tbk1, Rxylt1, Usp15, ENSMUSG00000099088, Gm4129, Slc16a7, Gm47862, Gm9111, Atp23, Marchf9, Agap2, Os9, B4galnt1,
Slc26a10, Mbd6, ENSMUSG00000092593, Naca, Gm52965, Timeless, Myl6, Myl6b, Cdk2, Pym1, Tmem198b, Cd63, Bloc1s1, Gm12735, Drg1, Selenom, 4921536K21Rik, Dusp18, Slc35e4, Tbc1d10a, Nefh, Znrf3, Dbnl, Pold2, Ykt6,
Ddx56, Gm11992, Sun3, Zpbp, Vstm2a, Pno1, Dnaaf10, Actr2, Aftph, Lgalsl, Wdpcp, Mdh1, Ahsa2, 1700030C12Rik, Gm47279, Sanbr, Rel, Ccdc85a, Cfap36, Prorsd1, ENSMUSG00000085165, Sptbn1, Gm8098, Psme4, Asb3,
Erlec1, Mpg, Sh3pxd2b, Stk10, Fgf18, Pank3, Nudcd2, Hmmr, Ccng1, Gabrg2, Ccnjl, Adra1b, Ebf1, Trim7, Gm16170, Mgat1, Gfpt2, Tbc1d9b, Mgat4b, Rufy1, Zfp879, Zfp354b, Trappc2b, Ube2b, Gm12204,
Cdkl3, Ppp2ca, ENSMUSG00000093006, Skp1, Aff4, Uqcrq, Septin8, Mir7671, Carinh, Slc22a5, Slc22a21, Slc22a4, P4ha2, Fnip1, Rapgef6, Tnip1, Larp1, Zfp692, Zfp39, ENSMUSG00000086063, Trim11, 2310058D17Rik, 2310033P09Rik, ENSMUSG00000072898, Arf1,
Zkscan17, 4933439C10Rik, Nt5m, Rasd1, Pemt, Srebf1, Mief2, Mir5100, Usp22, Mapk7, Epn2, Akap10, Hs3st3b1, Gas7, Stx8, Cfap52, Ntn1, Rpl26, Aurkb, Borcs6, ENSMUSG00000072809, Vamp2, Aloxe3, Cntrob, Trappc1,
Kcnab3, Cyb5d1, Naa38, Wrap53, Trp53, Atp1b2, Ctdnep1, Elp5, ENSMUSG00000105100, Gabarap, Dvl2, Acadvl, Dlg4, Slc16a13, Bacc1, Pelp1, Arrb2, Pld2, ENSMUSG00000072768, Pfn1, Spag7, Rabep1, Rpain, Nup88, Ankfy1,
Tax1bp3, Emc6, Ctns, Shpk, Rap1gap2, Mir132, Wdr81, Prpf8, Rilp, Pitpna, Myo1c, Crk, Ywhae, Nxn, Cpd, Coro6, Git1, Nufip2, Mir7653, Supt6, Sdf2, Nf1, Mir193a, Suz12, Zfp207,
Psmd11, Tmem132e, Cct6b, Zfp830, Lig3, Gm11423, Nle1, AA465934, Heatr6, Synrg, Mrm1, Dhrs11, 4930502E09Rik, Myo19, Pigw, Bcas3, Ints2, Med13, Ypel2, Gm11479, ENSMUSG00000098943, ENSMUSG00000105025, ENSMUSG00000099291, ENSMUSG00000104856, Mtmr4,
Dynll2, Vezf1, Mrps23, Akap1, Scpep1, Trim25, Mmd, Cox11, Stxbp4, Nme2, Spag9, Ankrd40, Lrrc59, Pdk2, Kat7, Gm11520, Spop, Atp5mc1, Nfe2l1, Cdk5rap3, D030028A08Rik, Arhgap23, Epop, ENSMUSG00000085586, ENSMUSG00000093004,
Pip4k2b, Mir8102, Cwc25, Fbxl20, Med1, Cdk12, Ppp1r1b, Pgap3, Zpbp2, Ormdl3, Wipf2, Cdc6, Rara, Gjd3, Jup, Klhl10, Nt5c3b, Acly, Cnp, Kat2a, Hcrt, Stat3, Cavin1, Naglu, Tubg2,
Cntnap1, Ccr10, Ezh1, Vps25, Rundc1, Gm27029, Ptges3l, Rnd2, Nbr1, Brca1, ENSMUSG00000065944, Arl4d, Dhx8, Lsm12, G6pc3, Atxn7l3, Slc25a39, Grn, Gm11627, Fzd2, Nmt1, Hexim1, Spata32, Arhgap27, Plekhm1,
Rprml, ENSMUSG00000082706, Tlk2, ENSMUSG00000099681, LOC115487808, Tanc2, Kcnh6, Dcaf7, Map3k3, Strada, Smarcd2, Polg2, Kpna2, Bptf, Axin2, Abca8b, Kcnj2, Cog1, Cdc42ep4, Rpl38, Nat9, Slc38a12, Fads6, Cdr2l, Gga3,
Mrps7, Galk1, H3f3b, Wbp2, Acox1, Ten1, Ubald2, Ube2o, Srsf2, Socs3, Pgs1, Cyth1, Timp2, Engase, Cbx2, Cbx4, Ccdc40, Tbc1d16, Gaa, Sgsh, Slc26a11, Chmp6, Tepsin, Ndufaf8, Slc38a10,
ENSMUSG00000085636, 0610009L18Rik, Actg1, Hgs, Arl16, Mcrip1, Arhgdia, ENSMUSG00000102881, Mafg, Aspscr1, Cenpx, Lrrc45, Dus1l, Fasn, Fn3k, Qtgal, Dnmt3a, Ncoa1, Klhl29, Gm48075, Smc6, Gen1, Gm4294, Mycn, Lratd1,
Slc66a3, Odc1, Gm49326, ENSMUSG00000069755, 3110053B16Rik, Asap2, Cpsf3, ENSMUSG00000062352, Kidins220, ENSMUSG00000113774, Adi1, Trappc12, Bcap29, Ccdc71l, Gm47948, F730043M19Rik, Snx13, Crppa, ENSMUSG00000091007, Dgkb, Dock4, Zfp277, Dnajb9, Mir5627, Gm48182,
Foxg1, Gm34304, Gm43517, Hectd1, Heatr5a, Dtd2, Egln3, Sptssa, Eapp, ENSMUSG00000096349, Mipol1, Prps1l3, Lrfn5, Gm527, Klhl28, Togaram1, Prpf39, Mis18bp1, Lrr1, Mgat2, Rpl36al, Klhdc2, Nemf, ENSMUSG00000099250, ENSMUSG00000105145,
ENSMUSG00000105398, Sos2, L2hgdh, Dmac2l, Pygl, F730035M05Rik, Tmx1, Actr10, Psma3, Gpr135, Jkamp, L3hypdh, Rtn1, Dhrs7, Hif1a, ENSMUSG00000087700, Ppp2r5e, Akap5, Fut8, ENSMUSG00000112150, Pals1, Vti1b, Dcaf5, Cox16, Med6,
Sipa1l1, Gm48242, Rgs6, Dcaf4, Zfyve1, Rbm25, Acot1, Acot4, ENSMUSG00000113475, Acot6, Ptgr2, Rnf113a2, Aldh6a1, Lin52, Isca2, Npc2, Ylpm1, Rps6kl1, Mlh3, ENSMUSG00000113940, Ttll5, Erg28, Tgfb3, Gpatch2l, Adck1,
Gm5655, Nrxn3, Sel1l, Flrt2, Zc3h14, Rps6ka5, Atxn3, Slc24a4, Gm16339, Chga, Btbd7, Prima1, Ddx24, Ppp4r4, Clmn, Vrk1, Mir345, Wars1, Wdr25, Dync1h1, Gm35558, Wdr20, Tecpr2, Cinp, Ankrd9,
Eif5, Mark3, 2810029C07Rik, Ckb, Trmt61a, Coa8, Bag5, Gm15996, Tmem179, Adss1, Siva1, Cdca4, Jag2, Nudt14, Brf1, Pacs2, Tedc1, Dync2i1, Cdca7l, Sp4, Sp8, Akr1e1, ENSMUSG00000094772, ENSMUSG00000053499, Klf6,
Pitrm1, Idi1, Gm48574, Larp4b, Mtr, Psma2, Mrpl32, AW209491, B230303A05Rik, Stard3nl, Gm42683, Elmo1, ENSMUSG00000113313, Trim27, Zscan12, ENSMUSG00000082396, H2ac13, H2bc13, ENSMUSG00000105014, H2ac14-ps, ENSMUSG00000105238, H2bc14, H4c11, H2bc22, H2ac22,
ENSMUSG00000106281, Zfp184, Gm11280, H4c9, C230035I16Rik, H3c8, H4c6, H3c6, H2bc8, H2ac8, ENSMUSG00000104771, H2bc7, H2ac7, ENSMUSG00000105924, H4c4, H1f4, H2bc4, H2ac6, H2bc3, H2ac5-ps, ENSMUSG00000106595, Aldh5a1, ENSMUSG00000086448, Mrs2, A330102I10Rik,
E2f3, Dusp22, D930007J09Rik, Nqo2, Bphl, Psmg4, Prpf4b, ENSMUSG00000113170, Cdyl, Ppp1r3g, Rreb1, Slc35b3, ENSMUSG00000096932, Pak1ip1, A730081D07Rik, Smim13, Nedd9, Gm26877, Tmem170b, Tbc1d7, Sirt5, Nol7, Mcur1, Mylip, Gmpr,
Cap2, ENSMUSG00000114752, Tpmt, Kdm1b, Dek, ENSMUSG00000114681, ENSMUSG00000097375, Ptpdc1, Wnk2, Card19, Gm32834, Diras2, Sptlc1, Drd1, 4833439L19Rik, Arl10, Higd2a, Nop16, Faf2, 5330429C05Rik, Zfp346, Nsd1, Lman2, Dbn1, Pdlim7,
Tmed9, Caml, Pcbd2, Fbxl21, Idnk, Gm48295, Qng1, Naa35, Gas1, Zfp367, Gm47513, Habp4, Prxl2c, Ctsl, ENSMUSG00000110393, Zfp712, ENSMUSG00000114516, Zfp708, Zfp457, Gm48593, ENSMUSG00000113121, Tent4a, Ndufs6, Mrpl36, Cep72,
Gm46430, Rfesd, Gpr150, Arsk, Skic3, ENSMUSG00000114379, Cox7c, Edil3, Atg10, Msh3, Dhfr, Tent2, Arsb, Gm47210, Scamp1, Wdr41, Pde8b, Iqgap2, Polk, Cert1, Gm48133, Hexb, Enc1, Ankra2, Utp15,
Mccc2, Bdp1, Pik3r1, Sgtb, Ppwd1, Cenpk, ENSMUSG00000042590, Kif2a, 3830408C21Rik, Zswim6, Smim15, Ercc8, Ndufaf2, Depdc1b, ENSMUSG00000090358, Pde4d, Plk2, Il6st, Slc38a9, Tmem267, 3110070M22Rik, Nim1k, ENSMUSG00000114369, Pdhb, Cfap20dc,
4930455B14Rik, Cep15, Gm49355, Cadps, Atxn7, Slc4a7, Top2b, Nr1d2, Rtraf, Saysd1, Anxa7, Ppp3cb, 1810062O18Rik, Sec24c, Camk2g, Vcl, Kat6b, Samd8, Vdac2, Comtd1, A430057M04Rik, Rps24, Gm32224, Gm47920, Ppif,
Slmap, Wnt5a, Tkt, Glt8d1, Spcs1, Nisch, Sh3bp5, Eaf1, Mettl6, Hacl1, Btd, Gm49387, Dph3, Oxnad1, Wapl, ENSMUSG00000115007, Ccser2, Ghitm, Prxl2a, Txndc16, Gpr137c, Styx, Gnpnat1, Fermt2, Gm49124,
Cdkn3, Gm48933, Cnih1, Mapk1ip1l, ENSMUSG00000114977, Fbxo34, Atg14, ENSMUSG00000021846, Ap5m1, Exoc5, Naa30, Osgep, Apex1, Mettl17, Gm49256, Chd8, Mmp14, ENSMUSG00000096030, 4931414P19Rik, Cdh24, Gm17606, 1700123O20Rik, Acin1, Homez, Pabpn1,
Efs, Ngdn, ENSMUSG00000093452, Jph4, Ipo4, Gmpr2, Nedd8, Dhrs1, Nop9, 2410022M11Rik, Cryl1, Ift88, Il17d, Micu2, ENSMUSG00000097303, Amer2, Spryd7, ENSMUSG00000097997, ENSMUSG00000098626, ENSMUSG00000102151, Gm37820, Ctsb, Mir124a-1, Mir3078, Fzd3,
Trim35, 1700001G11Rik, Stmn4, Ppp2r2a, Nefl, Stc1, ENSMUSG00000114833, Ppp3cc, Slc39a14, Nudt18, Dmtn, Rcbtb2, Rb1, Slc25a30, Gpalpp1, Nufip1, Ccdc122, Lacc1, Dnajc15, Naa16, Wbp4, Elf1, Pcdh17, Pibf1, Dis3,
Klf5, Tbc1d4, Lmo7, Mir5130, Kctd12, Ndfip2, Gpc5, Abcc4, Uggt2, Gm16835, Hs6st3, Dock9, Ubac2, ENSMUSG00000102112, Tm9sf2, ENSMUSG00000085615, Gm5089, Ggact, 4930594M22Rik, Tmtc4, Prkaa1, Dab2, Wdr70, Nipbl, Nadk2,
Lmbrd2, Skp2, Tars1, Sub1, Mtmr12, Gm38234, Cdh18, ENSMUSG00000097452, Basp1, Gm5468, Retreg1, Zfp622, Marchf11, Otulinl, Trio, Cpq, Laptm4b, Rpl30, ENSMUSG00000115685, Stk3, Cox6c, Fbxo43, Azin1, Gm49077, Oxr1,
Ebag9, Kcnv1, Eif3h, Rad21, Ccn3, Gm26684, Has2os, Derl1, Fam91a1, Rnf139, Gm49356, Ndufb9, Tatdn1, ENSMUSG00000098308, Cyrib, St3gal1, Ago2, Ptp4a3, Arc, 4933427E11Rik, Jrk, Lynx1, Ly6e, Top1mt, Rhpn1,
Zc3h3, Nrbp2, Plec, Oplah, Exosc4, Gpaa1, Mroh1, Hsf1, Bop1, Fbxl6, Slc52a2, Vps28, Slc33a2, Lrrc14, Recql4, Zfp251, Zfp7, Gm49527, Commd5, Rpl8, Zfp647, Txn2, Pvalb, Kctd17, Nol12,
Ankrd54, Eif3l, Polr2f, 1700088E04Rik, Tmem184b, Josd1, Sun2, Gm16576, Dnal4, Cbx6, Npcd, Cbx7, ENSMUSG00000116125, Syngr1, Tab1, Rps19bp1, Sack1f, Adsl, Sgsm3, Rbx1, Gm49476, Pmm1, Shisa8, Naga, Mir3080,
Rrp7a, Arfgap3, Ttll1, Ttll12, Parvb, Nup50, 5031439G07Rik, Ribc2, Smc1b, Atxn10, Ppara, Gramd4, Brd1, Selenoo, Tubgcp6, Mapk11, Ncaph2, Chkb, ENSMUSG00000079242, Gm44502, C230037L18Rik, Shank3, Slc2a13, Cntn1, Yaf2,
Pus7l, Irak4, ENSMUSG00000097643, 4833422M21Rik, Rpap3, Rapgef3, Tmem106c, Rhebl1, 4930578M01Rik, Cox14, Dip2b, Gm5475, Slc11a2, Csrnp2, Tfcp2, Acvr1b, Spryd3, Zfp740, Slc61a1, Sp1, Pcbp2, Map3k12, Calcoco1, Copz1, Pde1b,
Ppp1r1a, Zfp597, Crebbp, Adcy9, Glis2, Dnaja3, Cdip1, Nudt16l1, Gm16861, Nagpa, ENSMUSG00000008658, Socs1, Litaf, ENSMUSG00000076258, Rsl1d1, 2610020C07Rik, Gspt1, Mir1945, Cpped1, Shisa9, Ercc4, A930007A09Rik, Mpv17l, Nde1, Cep20,
Abcc1, Ube2v2, Prkdc, Mcm4, Cebpd, Pkp2, Dnm1l, Ppil2, Lztr1, Thap7, Gm49785, P2rx6, Lrrc74b, ENSMUSG00000116777, Dgcr2, Gm20518, AA914427, Prodh, Zdhhc8, Dgcr8, Arvcf, ENSMUSG00000087556, Gnb1l, Rtl10, Gp1bb,
Septin5, Gm49601, Klhl24, Psmd2, Fam131a, Clcn2, Chrd, 2510009E07Rik, Map3k13, 1300002E11Rik, Tra2b, Dnajb11, Tbccd1, St6gal1, BC106179, Il1rap, Ccdc50, Fgf12, Mb21d2, Atp13a3, Dlg1, Pak2, Pigx, Cep19, Ubxn7,
Dynlt2b, Pcyt1a, Tnk2, Lmln, Umps, Gm15829, Kalrn, Sema5b, Kpna1, ENSMUSG00000086324, Wdr5b, Iqcb1, Cox17, ENSMUSG00000095464, Adprh, Timmdc1, 4932412D23Rik, Usf3, Gtpbp8, Atg3, Slc35a5, Tagln3, Abhd10, Cip2a, Alcam,
Rpl24, Gm28037, Zbtb11, Tomm70a, Tbc1d23, Crybg3, Arl6, 4930547E14Rik, Chmp2b, Rbm11, Hspa13, Nrip1, Usp25, Gm21816, Gabpa, Atp5pf, Gm32865, Usp16, Tiam1, Scaf4, Hunk, Mis18a, Eva1c, Paxbp1, 4931406G06Rik,
Gm49614, Ifnar2, Dnajc28, Donson, Gm10785, Cryzl1, Cbr3, Dop1b, Kcnj6, Hmgn1, Lca5l, Dscam, Prdm15, ENSMUSG00000116838, Tfb1m, 1700102H20Rik, Zdhhc14, Serac1, Gtf2h5, Dynlt1b, ENSMUSG00000023809, Rsph3a, Gm1604a, T2, Map3k4,
4732491K20Rik, Igf2r, ENSMUSG00000089525, Wdr27, 1600012H06Rik, Fam120b, Pdcd2, Chd1, Zfp213, Zfp13, Tnfrsf12a, Gm53023, Paqr4, Flywch1, Gm16275, Elob, ENSMUSG00000117488, Pdpk1, Atp6v0c, Traf7, Snord60, Rab26os, Tsc2, Nthl1, Tbl3,
Rps2, Snora64, Snora78, ENSMUSG00000090101, Ndufb10, Jpt2, Tekt4, Sox8, Cerox1, Chtf18, Rpusd1, Haghl, Jmjd8, Stub1, Rhbdl1, Mcrip2, Nme4, Pgap6, Fam234a, Luc7l, Ergic1, Bnip1, Gm17382, Kifc5b, Phf1,
Uqcc2, Smim29, ENSMUSG00000116884, Nudt3, Gm49741, Rps10, ENSMUSG00000087387, Gm49804, Snrpc, Zfp523, ENSMUSG00000117171, ENSMUSG00000002250, Fance, Rpl10a, Gm49889, Srpk1, Brpf3, Gm49864, Kctd20, ENSMUSG00000117080, Stk38, Srsf3, Gm16196, Cdkn1a, BC004004,
Gm26885, Rnf8, ENSMUSG00000098374, ENSMUSG00000117376, Ccdc167, ENSMUSG00000117434, Mdga1, ENSMUSG00000086534, Glo1, ENSMUSG00000089622, Rsph1, Slc37a1, ENSMUSG00000118295, Gm50455, Cbs, Pdxk-ps, ENSMUSG00000097305, Notch3, Akap8, Zfp871, ENSMUSG00000091968, Zfp799, Zfp414, Marchf2, Kifc1,
Daxx, BC051226, ENSMUSG00000092512, AA388235, Ring1, Mir219a-1, Gm26940, Mir219c, Slc39a7, Rxrb, Gm20427, Agpat1, Gm20460, Fkbpl, Gm20461, Dxo, Whr1, Nelfe, Skic2, Ehmt2, Lsm2, ENSMUSG00000073415, Ddah2, D17H6S53E, Gm20522,
Prrc2a, Gm17705, Cchcr1, Tcf19, Ier3, Dhx16, 2310061I04Rik, Gm16279, Abcf1, Gabbr1, Cd2ap, Tnfrsf21, Supt3, Slc35b2, Slc29a1, Mrpl14, Tmem63b, 1600014C23Rik, ENSMUSG00000117287, Mrps18a, Gtpbp2, Dlk2, Zfp318, Pex6, Ubr2,
Trerf1, Usp49, Frs3, Gm21981, Nfya, Oard1, Mocs1, Gm20540, Daam2, Kif6, Dazl, Ubxn6, Hdgfl2, Sema6b, Fem1a, Safb2, Safb, Rpl36, Ranbp3, Rfx2, Mllt1, Clpp, Alkbh7, Slc25a23, Tubb4a,
Gpr108, Trip10, Pja2, Tmem232, Ppp4r1, Ddx11, Mtcl1, Gm49937, ENSMUSG00000097282, Myl12a, Gm49909, Galnt14, Memo1, Dpy30, Ltbp1, Fam98a, Heatr5b, Gpatch11, Cebpzos, Cebpz, Ndufaf7, Hnrnpll, Arhgef33, Gm10190, Thumpd2,
Pkdcc, Cox7a2l, Zfp36l2, Mcfd2, Ttc7, 4833418N02Rik, ENSMUSG00000117414, Msh2, Foxn2, Map3k8, 4833419F23Rik, Gm50096, Jcad, Zfp438, Kif5b, ENSMUSG00000117519, Mir1893, Gm28529, Fzd8, Rock1, Snrpd1, Cables1, ENSMUSG00000097440, Gprasp3, Ankrd29,
Gm50063, Cabyr, Gm49970, Impact, Taf4b, ENSMUSG00000086287, Zfp24, Ino80c, Rprd1a, Fhod3, ENSMUSG00000054745, Pik3c3, Wdr33, Lims2, Egr1, Etf1, Sil1, Gm50149, Snhg4, Paip2, Gm50163, Dnajc18, Ube2d2a, ENSMUSG00000118358, Hbegf,
Ankhd1, Sra1, Zmat2, Pcdhac2, Pcdhgc4, Dele1, 1700086O06Rik, Spry4, ENSMUSG00000118257, Arhgap26, Yipf5, Prelid2, Rbm27, Gm4013, Dcp2, Pggt1b, Fem1c, Ap3s1, Atg12, Commd10, ENSMUSG00000117588, Dmxl1, Hsd17b4, Srfbp1, 9330117O12Rik,
Gm33732, Prrc1, Chsy3, Dctn4, Synpo, Rps14, Tcof1, Arhgef37, Grpel2, 1500015A07Rik, Fbxo38, Spink10, Nars1, Malt1, Sec11c, Gnal, Chmp1b, Gm50169, Ptpn2, Rab27b, Poli, Mbd2, Mex3c, Cfap53, Acaa2,
ENSMUSG00000088689, Gm23119, BC031181, Gm50313, Zbtb7c, Ier3ip1, ENSMUSG00000117732, Katnal2, Rbfa, Gm41790, Zfp236, Gm10524, Tshz1, Ptgr3, Zfp407, Cyb5a, Tmx3, Mrpl21, Ighmbp2, Ppp6r3, Chka, ENSMUSG00000082848, Ndufv1, Gstp1, Pitpnm1,
Aip, Tmem134, Coro1b, ENSMUSG00000097233, Rad9a, Gm30082, ENSMUSG00000117718, Kdm2a, Syt12, Rbm14, Gm21992, Ccs, Ccdc87, Actn3, Zdhhc24, Sart1, ENSMUSG00000117959, Drap1, AI837181, Efemp2, Mus81, ENSMUSG00000117966, Snx32, Rnaseh2c, Kat5,
Sipa1, Scyl1, Frmd8, Dpf2, Gm42067, Znhit2, Tm7sf2, Vps51, Snx15, Map4k2, Sf1, ENSMUSG00000079467, ENSMUSG00000052188, Gpr137, Bad, Fkbp2, Dnajc4, Stip1, Rcor2, Gm25855, Gm25894, ENSMUSG00000108414, Taf6l, Ubxn1, B3gat3,
Asrgl1, ENSMUSG00000024658, Gm50324, Fads3, Fads2, Fen1, Tmem258, Dagla, Sdhaf2, Cpsf7, Tmem132a, Ccdc86, Gnaq, Vps13a, ENSMUSG00000046388, Prune2, Carnmt1, Zfand5, Trpm3, ENSMUSG00000098739, 2410080I02Rik, Tjp2, Pabir1, Kank1, Glis3,
Rcl1, Jak2, Plgrkt, Stambpl1, Fas, Pcgf5, Gm47735, Tnks2, Fgfbp3, Cep55, ENSMUSG00000069554, Slc35g1, Tbc1d12, Aldh18a1, Gm27042, Tctn3, Ccnj, Tm9sf3, Avpi1, Marveld1, Crtac1, R3hcc1l, Hps1, Gm16244, Chuk,
Bloc1s2, Gm50334, Mrpl43, Twnk, Lzts2, Btrc, ENSMUSG00000114673, Poll, Dpcd, Npm3, Gm15491, Gbf1, Nfkb2, Psd, Sufu, Trim8, Arl3, Sfxn2, Wbp1l, Borcs7, Nt5c2, Pcgf6, Stn1, Sfr1, Cfap58,
Pdcd4, Shoc2, Bbip1, Gpam, ENSMUSG00000118099, Acsl5, Dclre1a, Nhlrc2, Adrb1, Ablim1, Fhip2a, B230217O12Rik, Emx2os, ENSMUSG00000092655, Cacul1, Eif3a, Dennd10, Prdx3, Suv39h2, Sephs1, Upf2, Usp6nl, Taf3, ENSMUSG00000103570, Atp5f1c,
Kin, Ankrd16, Fbh1, Trdmt1, ENSMUSG00000086340, Mir7655, Commd3, Bmi1, 4930426L09Rik, Pip4k2a, Otud1, Arhgap21, Gm13375, Enkur, Thnsl1, Abi1, Spopl, Ehmt1, Arrdc1, Zmynd19, Mrpl41, Pnpla7, Nsmf, ENSMUSG00000092845, Ndor1,
Tmem203, Tprn, Anapc2, Ssna1, Uap1l1, Abca2, Traf2, Rabl6, Kcnt1, Camsap1, Gpsm1, Snapc4, Snora17, Snhg7os, Surf4, Stkld1, Brd3os, Col5a1, ENSMUSG00000085766, Mrps2, Ralgds, Setx, Sptan1, Set, Kyat1,
Nup188, Dolk, Crat, Ptpa, Ier5l, ENSMUSG00000075416, Tor1b, Tor1a, Fubp3, Exosc2, Abl1, Gm13427, LOC139307843, Gm13442, Nup214, ENSMUSG00000050592, Uck1, Golga2, Swi5, Dnm1, Dpm2, Ak1, Cdk9, Mir2861, Mir3960,
Tor2a, Ttc16, Ptrh1, ENSMUSG00000089596, C230014O12Rik, Mapkap1, Gapvd1, Rabepk, Gm13448, Cntrl, Rab14, Gsn, Ttll11, Morn5, Ndufa8, Rc3h2, Strbp, Dennd1a, ENSMUSG00000085201, Arpc5l, Golga1, Qtman, Orc4, Mbd5, Kif5c,
Lypd6, Rnd3, Fmnl2, Arl6ip6, Prpf40a, Rprm, Gpd2, ENSMUSG00000054181, Ccdc148, Tanc1, Cd302, Tank, Psmd14, Slc4a10, Scn1a, Lrp2, Ssb, Ubr3, Gad1os, Dcaf17, Mettl8, Dlx1, Dlx1as, Map3k20, Cdca7,
Sp3, Sp3os, Ola1, Scrn3, Cirsr, Gpr155, ENSMUSG00000087176, Chn1, Atp5mc3, Nfe2l2, Prkra, Plekha3, Ccdc141, Cwc22, Pde1a, Nckap1, Itgav, Fam171b, Selenoh, Clp1, ENSMUSG00000097187, Ssrp1, P2rx3, Mtch2, Psmc3,
Gm13778, Ckap5, ENSMUSG00000075036, Prdm11, Cd82, Mir129b, Mir129-2, Fjx1, Pamr1, Apip, Pdhx, Nat10, Lmo2, Depdc7, Dnajc24, ENSMUSG00000074981, BB218582, Bdnf, Slc12a6, ENSMUSG00000096764, Fmn1, ENSMUSG00000099470, Fam98b, Srp14, Inafm2,
Bahd1, Dnajc17, Zfyve19, Ndufaf1, Rtf1, Rpap1, Trp53bp1, Gm14978, Ppip5k1, Pdia3, Catsper2, Serf2, Eif3j1, ENSMUSG00000104603, Spata5l1, Ctxn2, Gabpb1, ENSMUSG00000098024, Usp8, Trpm7, Sppl2a, Blvra, Snrnp200, 1810024B03Rik, Zfp661,
Mertk, Zc3h6, Gm10762, Polr1b, Sirpa, Ebf4, Ddrgk1, Dnaaf9, Atrn, ENSMUSG00000085566, Cenpb, Spef1, Cdc25b, Pank2, Pcna, ENSMUSG00000087377, Cds2, Gpcpd1, Tmx4, Plcb1, Ankef1, Snap25, Jag1, Ndufaf5, Esf1,
Kif16b, Smim26, Xrn2, Nxt1, Napb, Cstdc2, Cst3, Apmap, Abhd12, Nsfl1c, Tmem74b, Fam110a, Scrt2, Srxn1, Rbck1, Mcts2, Pdrg1, ENSMUSG00000079001, Commd7, Snta1, 1700003F12Rik, Necab3, E2f1, Chmp4b, Ahcy,
ENSMUSG00000109877, Itch, Trp53inp2, Ncoa6, Gss, ENSMUSG00000085010, Edem2, Uqcc1, Cep250, Nfs1, Romo1, Cnbd2, Scand1, Dlgap4, 4930405A21Rik, Dsn1, Mtcl2, Samhd1, ENSMUSG00000087445, Ctnnbl1, Vstm2l, D630003M21Rik, Snhg11, Ralgapb, Sack1d,
Top1, Plcg1, Lpin3, Chd6, Gm45447, Fitm2, ENSMUSG00000053353, Ttpal, Serinc3, 0610039K10Rik, Tomm34, Stk4, Sdc4, Dbndd2, Dnttip1, Wfdc3, Ube2c, ENSMUSG00000086453, Zswim1, Pcif1, Zfp334, Zmynd8, ENSMUSG00000085274, Arfgef2, Stau1,
Znfx1, Zfas1, Gm25878, ENSMUSG00000098430, Ube2v1, Cebpb, Dok5, Tfap2c, Stx16, Gnas, Nelfcd, Atp5f1e, Prelid3b, Phactr3, Taf4, 4921531C22Rik, Rps21, Mir3091, Ogfr, Dido1, Gid8, Nkain4, Gm14341, Arfgap1, Rtel1,
Zgpat, Arfrp1, Zbtb46, Tpd52l2, Uckl1, Pcmtd2, Stmn2, Pag1, ENSMUSG00000096391, Mtfr1, Pde7a, Hps3, Tbl1xr1, Gm43672, Ect2, 1700125G22Rik, Eif5a2, 1700112D23Rik, ENSMUSG00000065361, ENSMUSG00000102505, Sec62, ENSMUSG00000097786, Zmat3, Gm42695, Bbs7,
Cetn4, Bbs12, Gm43439, Mfsd8, Gm2011, Larp1b, Jade1, D3Ertd751e, Sclt1, 2610316D01Rik, Pcdh10, 4930577N17Rik, Elf2, Mgarp, Ndufc1, Gm38200, Setd7, Maml3, Cog6, Ufm1, Spart, Dclk1, Pfn2, Serp1, Eif2a,
Selenot, B430305J03Rik, Gm17402, Gfm1, Mfsd1, 1110032F04Rik, Gm17641, B3galnt1, Serpini1, Pdcd10, Golim4, Gm37256, 6430573P05Rik, Etfdh, 4930579G24Rik, Ctso, Gucy1b1, Sfrp2, Dclk2, Bcan, Naxe, Gm3764, Mir3093, ENSMUSG00000092876, Mir9-1,
Pmf1, Mex3a, Mir1905, Khdc4, Gm43714, Msto1, Rusc1, Fdps, ENSMUSG00000105204, Hcn3, Scamp3, Mtx1, Slc50a1, ENSMUSG00000086389, Zbtb7b, Gm15417, Pygo2, Adar, Il6ra, Gm42809, Ltap1, Ubap2l, Gm53012, Tpm3, Jtb,
Slc39a1, Ilf2, Snapin, Them4, Mrpl9, Oaz3, Snx27, Cgn, Pogz, Psmb4, Psmd4, Pip5k1a, Sema6c, Cers2, ENSMUSG00000093424, Prpf3, Gm26594, Aph1a, Sf3b4, ENSMUSG00000097204, H2ac21, H2bc21, Lix1l, Rbm8a, 6330549D23Rik,
Nudt17, Rnf115, Polr3c, Pde4dip, Notch2, Man1a2, Trim45, Ptgfrn, Vangl1, Sike1, Bcas2, Dclre1b, Ap4b1, Gm43064, Phtf1, Phtf1os, Magi3, Kcnd3os, Kcnd3, Rap1a, Lamtor5, Atxn7l2, Sort1, ENSMUSG00000088185, Gm43435,
Taf13, Clcc1, Eeig2, Vav3, Extl2, Slc30a7, Rtca, Slc35a3, Plppr5, Dpyd, Rwdd3, F3, Gm43823, Arln, 4933405D12Rik, Snora24, ENSMUSG00000104960, Ndst4, Camk2d, Larp7, Zgrf1, Alpk1, Pitx2, Pla2g12a, Sec24b,
Rpl34, Gm42997, Cyp2u1, ENSMUSG00000097761, Cxxc4, Lamtor3, Gm43689, Metap1, Mir1956, Rap1gds1, Stpg2, Pdlim5, Kyat3, Gtf2b, Pkn2, Gm43646, 9530052C20Rik, Sh3glb1, Odf2l, Ccn1, ENSMUSG00000097183, Syde2, Spata1, Gng5, Rpf1,
ENSMUSG00000048652, ENSMUSG00000105698, Usp33, St6galnac3, Gm24494, Acadm, Lrriq3, Fpgt, 1810013D15Rik, Cth, Srsf11, Lrrc40, Gm43362, Plag1, Chchd7, Fam110b, Sdcbp, Nsmaf, ENSMUSG00000086052, ENSMUSG00000085558, ENSMUSG00000106355, Plekhf2, Ints8, Tmem67, Rbm12b2,
Otud6b, Ripk2, Parail, Mmp16, Cpne3, Rmdn1, Wwp1, Pnisr, Pou3f2, Fut9, Gm11915, Map3k7, Bach2, Casp8ap2, Rragd, Ube2j1, 4933421O10Rik, Cnr1, Akirin2, Bag1, Chmp5, Ube2r2, Dcaf12, Kif24, Nudt2,
Myorg, Enho, Vcp, Stoml2, Atosb, ENSMUSG00000096974, Arhgef39, Grhpr, Fbxo10, Slc25a51, Tdrd7, Ncbp1, Tstd2, Xpa, Anp32b, Nans, Coro2a, Tgfbr1, Alg2, Sec61b, Tex10, Lexis1, Slc44a1, Fsd1l, Fktn,
Tmem38b, Klf4, Tmem245, Ptpn3, Ptbp3, ENSMUSG00000046145, Hsdl2, Snx30, Wdr31, Hdhd3, Alad, Atp6v1g1, Tmem268, Megf9, Frmd3, Nfib, Zdhhc21, Ttc39b, Focad, Tusc1, Plaa, Ift74, Mysm1, ENSMUSG00000086251, Hook1,
9530080O11Rik, Cyp2j6, Nfia, 0610025J13Rik, Patj, Dock7, Alg6, Jak1, Sgip1, Dab1, Prkaa2, Usp24, Pars2, Ttc4, Ssbp3, Cyb5rl, Mrpl37, Tmem59, Tceanc2, Lrrc42, Ift25, Glis1, Magoh, Czib, Orc1,
Prpf38a, Kti12, Nrdc, Cdkn2c, Faf1, Stil, Lurap1, Ipp, Tmem69, C530005A16Rik, Akr1a1, Hpdl, ENSMUSG00000086890, Rps8, Gm26330, Snord55, Kif2c, Eri3, Dmap1, Zfp691, Ppcs, Zmynd12, Rimkla, Frg2f1, Foxo6,
Nfyc, Zfp69, Ppie, Ndufs5, Mycbp, Pou3f1, ENSMUSG00000098760, Yrdc, 1110065P20Rik, Maneal, Mrps15, Ago1, Zmym4, Zscan20, Azin2, Tmem234, Eif3i, Iqcc, Txlna, Kpna6, 1700003M07Rik, Col16a1, ENSMUSG00000085517, Pef1, Fabp3,
ENSMUSG00000073752, Zcchc17, Snrnp40, Sdc3, Srsf4, Epb41, Ythdf2, Taf12, Snora16a, Snhg12, ENSMUSG00000105911, Trnau1ap, Rcc1, Med18, Atp5if1, Gm12999, Dnajc8, Xkr8, Ppp1r8, Stx12, Gm13033, Fam76a, Ahdc1, Wasf2, Map3k6,
Wdtc1, Trnp1, Nudc, Gpatch3, Gpn2, Pigv, Ubxn11, Zfp593, Pdik1l, Man1c1, Rsrp1, Srrm1, Hmgcl, ENSMUSG00000059291, Zfp46, ENSMUSG00000066178, Cdc42, ENSMUSG00000101493, Alpl, Hp1bp3, ENSMUSG00000078519, Ddost, Mul1, Camk2n1, Htr6,
ENSMUSG00000110296, Micos10, Capzb, Ubr4, Aldh4a1, Padi2, Sdhb, Szrd1, Zbtb17, Ddi2, Prdm2, Lrrc38, Dhrs3, Plod1, Fbxo44, Fbxo2, Exosc10, Dffa, Lzic, Nmnat1, Clstn1, Slc25a33, Errfi1, 1700045H11Rik, Per3,
Vamp3, Espn, Icmt, A430005L14Rik, Pex10, Rer1, Morn1, Ski, Faap20, Gnb1, Nadk, Ssu72, Vwa1, Dvl1, Acap3, Pusl1, Ube2j2, Fam133b, Gm43017, Adam22, Dbf4, Slc25a40, Dmtf1, Elapor2, Gm15734,
4921504A21Rik, Rsbn1l, A630072M18Rik, Gsap, Gm16113, Orc5, 6030443J06Rik, Gm43566, Tomm7, Tmub1, ENSMUSG00000105858, Agap3, ENSMUSG00000104190, Abcf2, Chpf2, Nub1, Prkag2, Xrcc2, Dpp6, Rbm33, Lmbr1, ENSMUSG00000097561, 3110082J24Rik, Selenoi, Cenpa,
Tmem214, Ost4, Khk, Cad, Ppp1cb, Gm43312, ENSMUSG00000107277, Ywhah, Ctbp1, Maea, Fam53a, ENSMUSG00000097271, Tmem129, Tacc3, Fgfr3, Nicol1, Poln, Haus3, Tnip2, Trmt44, Grpel1, 2210406O10Rik, Bloc1s4, Gm43701, Man2b2

Transcription factor: Arnt2 (aryl hydrocarbon receptor nuclear translocator 2)
